Set: Inh L2-3 SST NMU - Brain
Species: Homo sapiens
Database: Enrichr library HuBMAP ASCTplusB augmented 2022
Set type: marker genes of a cell type
Resource: https://hubmapconsortium.github.io/ccf-asct-reporter/

Genes (103):
GABRA4, SGSM1, NEGR1, CFAP221, GABRG1, CCDC158, SRARP, RPS6KA5, PRKN, MRO, TNR, KCNB1, HTR3B, CPEB3, AGBL1, ANKS1B, SIDT1, GABRA2, UNC13C, SLC39A12, FAM153A, RP11-597D13.7, PLA2G4C, KSR2, SLC24A4,
LGI1, NOS1, MCF2L2, OTUD7A, SLC24A2, UPP2, C4orf50, FRRS1L, KCNT1, HCN1, BCO2, CYP46A1, PNPLA5, ERICH3, CTNNA3, KBTBD12, CACNA1A, FAM153B, C8orf34, CSMD3, GLRA3, CACNB4, PRLHR, BCAS1, MAGI2,
FAM153CP, RASGRF1, REPS2, NPFFR1, AGBL4, ASPA, GPR37L1, CDKL5, KIF6, RP11-586D19.1, A2ML1, UNC80, FADS6, SLC26A8, GLB1L3, SCN2B, ETNPPL, GJB6, ADCY2, TMEM266, CNDP1, WFDC1, MOBP, PHACTR3, TRPM6,
SPTB, SLC7A14, RYR3, DGKB, CFAP74, MGAT4C, FBXO40, ENPP6, NWD1, KCNV1, SEC14L5, BTNL9, ADRA1A, SLC13A5, LASP1NB, ALDH1L1, MYH7B, MAS1, NALCN, ART3, PIEZO2, GPR83, CACNB2, ACSL6, HPSE2,
DLG2, RP11-327P2.7, ACSBG1
